Disease: thrombophilia
Species: Saccharomyces cerevisiae S288C
Database: Alliance of Genome Resources disease annotations
Description: A blood coagulation disease that is characterized by an increased tendency to form clots.
Identifier: DOID:2452
Synonyms: hypercoagulabilities; hypercoagulability; hypercoagulability state; thrombophilias
Parent terms: is a blood coagulation disease
Child terms with annotated genes: thrombophilia due to thrombin defect (2)
Evidence codes: IEA electronic annotation

Associated genes (2):
- MET12 (methylenetetrahydrofolate reductase (NAD(P)H) MET12): implicated via orthology, IEA based on MTHFR (Hsa)
- MET13 (methylenetetrahydrofolate reductase (NAD(P)H) MET13): implicated via orthology, IEA based on MTHFR (Hsa)
